Organism: Rattus norvegicus
Source: miEAA, GO Annotations indirect mature

microRNAs (4):
- rno-miR-125a-3p
- rno-miR-125a-5p
- rno-miR-30a-5p
- rno-miR-455-5p

microRNA set: cholesterol efflux (GO:0033344)
